# Periodontal disease

Organism: Homo sapiens
Source: Enrichr library Jensen DISEASES
Set type: genes associated with a disease
Resource: http://diseases.jensenlab.org/

Genes (37):
TIMP2 BGLAP TIMP1 CD4 ALB SERPINF2 CTSG JMJD6 IL18 CD79A MPO GIN1 PTGS2 SERPINB2 LPO AMELX PLG GUSB CEMP1 CAMP CA8 TGFB1 MMP2 CD68 CTRL
CTSC CCL20 ELANE AMELY KLK11 MMP1 POSTN BMP2 RUNX2 MMP3 CXCL10 IL2
